# photoreceptor cell cilium

Organism: Danio rerio
Source: Gene Ontology annotations
Aspect: cellular component
Evidence codes: IEA electronic annotation

A specialised 9+0 non-motile cilium found in photoreceptor cells. A ciliary transition zone called 'photoreceptor connecting cilium' links the photoreceptor outer segment to the inner segment.

Genes annotated directly (1):
- cfap410 (cilia and flagella associated protein 410): located in, IEA

Further genes annotated to more specific terms (37):
- slc24a4b (solute carrier family 24 member 4b)
- poc5 (POC5 centriolar protein homolog (Chlamydomonas))
- opn1lw1 (opsin 1 (cone pigments), long-wave-sensitive, 1)
- spata7 (spermatogenesis associated 7)
- tmtopsb (teleost multiple tissue opsin b)
- opn1sw2 (opsin 1 (cone pigments), short-wave-sensitive 2)
- toporsa (topoisomerase I binding, arginine/serine-rich a)
- wdr19 (WD repeat domain 19)
- opn1mw4 (opsin 1 (cone pigments), medium-wave-sensitive, 4)
- opn1lw2 (opsin 1 (cone pigments), long-wave-sensitive, 2)
- ocrl (OCRL inositol polyphosphate-5-phosphatase)
- impg1b (interphotoreceptor matrix proteoglycan 1b)
- impg1a (interphotoreceptor matrix proteoglycan 1a)
- rho (rhodopsin)
- guca1ab.1 (guanylate cyclase activator 1Ab.1)
- pex6 (peroxisomal biogenesis factor 6)
- magi2a (membrane associated guanylate kinase, WW and PDZ domain containing 2a)
- opn1mw2 (opsin 1 (cone pigments), medium-wave-sensitive, 2)
- toporsb (topoisomerase I binding, arginine/serine-rich b)
- pde6a (phosphodiesterase 6A, cGMP-specific, rod, alpha)
- opn1mw3 (opsin 1 (cone pigments), medium-wave-sensitive, 3)
- vcana (versican a)
- pcdh15a (protocadherin-related 15a)
- magi2b (membrane associated guanylate kinase, WW and PDZ domain containing 2b)
- cngb3.2 (cyclic nucleotide gated channel subunit beta 3, tandem duplicate 2)
- rp1l1b (rp1 like 1b)
- pcdh15b (protocadherin-related 15b)
- lyar (Ly1 antibody reactive homolog (mouse))
- pdca (phosducin a)
- opn1mw1 (opsin 1 (cone pigments), medium-wave-sensitive, 1)
- rp1l1a (rp1 like 1a)
- guca1ab.2 (guanylate cyclase activator 1Ab.2)
- gucy2d (guanylate cyclase 2D, retinal)
- pdcb (phosducin b)
- guca1aa (guanylate cyclase activator 1Aa)
- cib2 (calcium and integrin binding family member 2)
- arl3b (ARF like GTPase 3b)

Identifier: GO:0097733
Synonyms: photoreceptor cilium
Parent terms: is a neuron projection; is a 9+0 non-motile cilium
Child terms with annotated genes: photoreceptor outer segment (31); photoreceptor connecting cilium (7)
